Transcription factor: ZBTB8A (zinc finger and BTB domain containing 8A)
Species: Homo sapiens
Database: ChEA3 tissue library, all tissues
Content: genes co-expressed with the factor in samples of this tissue

Co-expressed genes (300):
ZBTB8B, RPS6KA5, SLC35E3, CA5A, PEX26, ZNF506, OPA3, ZNF556, TSLIG3C, ZNF70, C15orf40, RP11-307A17.2, ZNF793, TCF23, ZNF445, GEMIN6, CTD-2521M24.4, SAG, GATD1, METTL2B, C5AR2, ZNF26, ZNF891, IHO1, TRIM72,
KPNA5, HERC2P8, TBC1D8B, ZNF554, C4orf36, WDPCP, CMB9-22P13.1, FAM221A, TMEM192, HERC2P5, CHST12, BCAS4, ZBTB25, SPINK9, RP11-153I24.5, ZNF716, AP1M1, USP8, MPV17L, MORN3, CDKL5, ZNF283, NPFFR1, MCF2L2, MGC2752,
EBPL, OPHN1, METTL21A, CNR2, YIPF4, SLC9A4, NMNAT1, TRIM73, TSPAN10, CRX, ABCC9, STMND1, AP4S1, SLC25A16, RP11-331G2.6, CCNB3P1, AC073065.3, CFAP97D1, ZNF713, HNRNPA1P54, LRRC57, RP11-229P13.2, HCAR1, C2orf92, PCDHB1,
KLHL33, EFCAB11, PKD1L2, RP5-1000K24.2, SCAND2P, L2HGDH, KCNG4, ATP1A4, CYSLTR1, GABPB2, USHBP1, RILPL1, MPLKIP, PGBD4, MOGAT3, AGO3, LY6G5C, AC074019.2, CATSPERG, GTF2IRD2, NDUFV3, HINFP, ZNF431, RPP14, RASGRP3,
CCDC122, RP11-286N22.8, ZNF527, P2RX5-TAX1BP3, TCEANC2, WTIP, ORC6, CYP27C1, DISP2, ZNF8, C2orf81, ZNF726, MGAT4C, SHISA9, ZNF320, SCLY, ZNF383, TLCD2, SPRYD4, ZNF774, XPNPEP3, DHODH, ZNF674, OR7E94P, DOCK8-AS1,
GNRHR2, ACBD7, TERB1, ZNF665, RP11-111M22.2, ZNF791, AC110926.4, RP11-339B9.1, TSLIG1, ORAI2, SHOX, AC156455.2, TMEM213, CHST6, OLA1P2, RP11-2I17.1, ADAMTSL3, SPIRE2, AL354828.2, OLA1P3, RSKR, OPRD1, TMEM266, KB-1980E6.2, TMEM68,
HAP1, FAM110D, ZNF850, ALG14, RP11-566K19.12, CCDC127, CMC2, CEP43, MAPKAPK5, AC010287.1, YWHAQP5, NUGGC, PCDHA4, PDE4C, COX20P1, SPACA6, BTBD7P1, RP11-15G8.1, CRPPA, ORC4, ZNF382, FBXL20, MARCKSL1P2, IZUMO2, SUZ12P1,
RP11-617J18.1, PDZD7, FUT2, RP11-390M11.1, DAPK2, NOL9, IGHVII-30-43, RPAIN, UBXN2A, FRMPD1, TMEM212, RIPPLY3, LRCH3, CACNA1A, CNKSR3, SH2D3A, PCSK7, SBF2, GPALPP1, PSPN, RP11-586D19.1, NEDD4, AFMID, C2CD3, ZKSCAN3,
DRAXIN, ZNF347, FTO, RPLP0P2, RP1-59B16.1, SRGAP1, CFAP74, HOOK3, OR7D2, RP11-270M14.1, ZNF785, AS3MT, XKR9, AC019109.1, APOOL, HELB, SPC25, PRSS27, MANSC1, BNIP3P28, NAALADL2, KCTD19, GSTO2, FAM227A, ZDHHC24,
CCDC30, TFAP4, SEC14L6, ZNF557, CTC-281F24.3, PCDHA9, CACNA1D, AC016712.1, TOGARAM2, EGFL8, CATSPERB, KAT7, CHAF1B, DMAC2L, SLC19A4P, RP11-628J14.1, PDE6A, FBXO48, METTL2A, TTC7B, NEK5, ODF2L, RP11-804M7.1, AP006285.1, AP006285.2,
ZNF829, LINC02210, BNIP3P37, MRPS17P1, SENP7, ZNF99, DAND5, TMEM105, GTF2IP7, AACS, SLC35A3, ASB3, SLC25A45, ZBTB20, KIN, MTFMT, RP11-648O15.1, TMEM45A, ZNF587, LRTOMT, RP11-358L22.2, HEMK1, TAF8, SLC27A5, PPP5D1P,
GRAMD4P3, ZNF100, SLC36A2, TUBD1, NCMAP, STPG1, RNF115, RP11-484L7.1, ADGRD2, MARVELD2, C6orf141, POLN, AC010886.2, ZC3H8, KCNMB1, PLD5, CHRNA7, ATP5MGL, CEP112, BCL2L14, AC111200.2, IRGQ, PNPT1, RP1-34L19.1, RP11-10O17.1
